Organism: Mus musculus
Source: miEAA, miRWalk GO mature

microRNAs (4):
mmu-miR-125b-5p, mmu-miR-149-5p, mmu-miR-7b-5p, mmu-miR-9-5p

microRNA set: GO0003746 translation elongation factor activity
